Organism: Caenorhabditis elegans
Source: WormEnrichr library Anatomic Associations WormBase 2018
Set type: genes associated with an anatomical structure

Genes (18):
flp-15, eat-4, srab-4, dop-4, ric-19, alr-1, rig-1, ser-7, unc-47, unc-103, nlp-8, gur-3, ceh-34, prdx-2, nlp-3, rig-5, pnc-1, ntr-1

Set: I2R(WBbt:0004743)
